Organism: Homo sapiens
Source: ChEA3 tissue library, ovary
Content: genes co-expressed with the factor in samples of this tissue

Co-expressed genes (300):
SAPCD2P1, WFIKKN2, RP11-174F8.1, CICP17, RP11-973N13.2, TUBB8B, MEIS3, FYB1, CLRN1, TUBAP1, NUS1P3, GIMAP6, RP11-307E17.11, ZNF629, RNF4, HNRNPA1P33, CHCHD3P3, MKRN2OS, TTC9B, HNRNPA1P60, RP11-432M8.3, SOX9, ARSLP1, CHCHD2P2, SCRT2,
IGKV3D-31, NECTIN1, NAXE, CACNG3, RP11-476I15.6, RP11-383J24.2, ZBTB24, RP11-1348G14.7, RP11-321E2.9, AIFM3, RP13-26D14.2, RP11-274J2.1, RP11-321E2.8, GOLGA6L11P, CFAP58, PRKXP1, HNRNPA1P39, CROCCP4, BOLA3P3, AC005014.5, LINGO1, CPNE2, HBM, PRKCG, RBP2,
IGLVIVOR22-2, RP11-330M2.4, RPL29P24, CYLC2, AC009133.23, CYP4F24P, SP2, CTC-273B12.7, KNCN, CIBAR1P1, RP11-646I6.3, RP11-8L18.3, CILK1, MAP4K5, PHF21B, GOLM2P1, MBTD1, PDPK2P, RP11-321E2.2, ELOVL6, RP11-432M8.4, RP11-598O12.1, RAB1A, CTC-559E9.9, DNAAF3,
WDR38, WTIP, RP11-347H15.6, GSTT2, GPX6, RP11-104G3.7, IGHV3OR15-7, GP5, EPHB3, EFL1P1, KCNK10, ATP6V0A2, PMF1-BGLAP, RND2, RHBDL2, PGBD5, METTL15, ISLR2, SALL4P2, PRDM11, RP11-15J10.8, SLC2A10, LDHBP1, RHBDF2, RP11-64B16.2,
RP11-511P7.4, RP11-467J12.3, INSM2, POLM, HNRNPA1P7, RPS27P26, TCF20, SLC25A38P1, TFAP2D, RP11-876N24.1, TPGS1, ARL4AP2, EDF1, LCN12, RP11-432M8.9, RP13-580B18.2, IRX6, AC130360.8, HLA-G, ANO7, RARRES2P4, SNX25, AC097374.2, SUSD1, CC2D1B,
CNTFR, RP11-565P22.6, PLIN5, CA7, H2AC15, TSSK6, PATL2, AURKC, LRRC75B, DRD4, SDHAF1, ARHGEF1, TMCC2, SULT4A1, UBP1, AF146191.1, RPL17P1, AC009299.5, RP4-796I17.5, EMILIN3, UNC45B, GOLGA6L17P, SCRG1, LRRD1, HUNK,
CCDC22, RP11-139E19.2, RP11-428L21.2, PRSS46P, CD244, FAM78A, TTC22, DEFA1, KRT8P37, RP11-191H23.1, AMER1, IKBKGP1, PMS2P7, ACTL6B, IGSF9B, RP11-365H23.1, MON1A, DDX43, CIPC, WSCD1, CHADL, COX5BP3, MTCO1P40, TAOK2, H3P4,
CCDC107, CILP, CYP4F11, AC093724.2, KRT83, RTBDN, HSPA1B, AARS2, AC096582.8, RP4-551E13.2, PPP1R12C, BTN2A2, MYBBP1A, RP4-756H11.4, RPS18P1, SIM2, PNMA6B, SEC61A2, TET1, EIF2B4, PCDHGB2, MAPK11, C10orf53, GRAMD4P8, POU5F1P3,
ARMC2, GABRB3, TOM1, SETD2, RABGAP1L, RP11-214O14.1, ZSCAN2, NINJ2, NEK8, TLCD3B, SRRM3, TEX2, CHST5, KCNH2, SEZ6L, RNF166, MEGF11, CHST8, SYT17, SPATA20, PILRB, NOD1, ACY3, HNRNPA1P50, GUSBP3,
SPIRE1, RP11-1023L17.2, RANBP1, KB-1205A7.1, ZNF17, ITGA1, RP5-1057J7.1, LA16C-60H5.7, CEACAMP10, DZIP1L, RBM43P1, E2F8, ATP13A2, MTND6P5, PCDHA2, CCSER2, RP11-112L18.1, PPIAP25, TPBGL, SEC24B, RPS26P13, ARL11, IGDCC3, NXPH3, PCDHGB8P,
DENND1A, AKR7A2, SNCAIP, RPL7P41, OLFM1, KCNJ11, ALDH16A1, CDH7, DOCK8, ATXN2, RP11-640B6.1, SAP130, CHRNB4, HRK, PCDHA8, MTERF4, DSTNP2, TCF15, MTND2P28, SEPTIN3, TMEM108, EPHB6, CCDC28B, KCNH3, HLA-DRB8,
AGAP12P, TTC7B, RP11-175B9.2, RP11-12A20.6, KCNK3, LZTR1, SOWAHA, CHRNB2, SLC30A3, RPS6P8, DCUN1D2, LRP2BP, CREG2, RP11-700F16.2, RBBP4P1, MARCHF6, CNNM3, AC019181.3, EIF3LP2, WASH7P, SKI, RPL29P7, RP11-435F17.3, TET2, MTND5P29

Transcription factor: ARID3C (AT-rich interaction domain 3C)
